Organism: Homo sapiens
Source: Harmonizome dataset GeneSigDB Published Gene Signatures
Set type: PubMedID
Association: gene-PubMedID associations by PubMedID of publication reporting gene signature
Measurement: association by data aggregation

Genes (275):
AARS1, ABHD13, ACACA, ACOX1, ADIPOR2, ADPGK, AGTPBP1, ALG6, AP3S2, ARF1, ARL8B, ARSD, ASB13, ATP13A3, ATP5F1C, ATPSCKMT, BEND2, BIRC2, BIRC5, BLTP1, BORCS5, BTBD1, BTBD10, C12orf57, CAMK2D,
CAPN10, CAPRIN1, CASP6, CAT, CD9, CDC16, CDH1, CDS1, CEP78, CHMP4C, CHSY1, CIMAP2, CLEC7A, CLTA, CLTC, CMAS, CMBL, COMMD6, COPB1, CORO1C, CPT2, CRBN, CREBL2, CWC15, CZIB,
DAO, DAP, DCP1B, DDX19A, DDX28, DDX47, DDX52, DDX54, DERA, DHCR24, DLG1, DNAJB11, DNAJC19, DUS1L, DYNC1LI1, DYRK4, ECT2, EIF3M, EIF4A3, EMG1, ERC1, ERCC5, ERP27, ETFRF1, ETNK1,
ETV6, EXOSC9, FAM234B, FANCD2, FANCI, FBH1, FBXO21, FBXO22, FN3KRP, FOXJ2, FXR1, FYTTD1, GAB1, GARIN6, GDI2, GDPD1, GGACT, GPR180, GPS1, GRHPR, GTPBP4, GYG1, H3-3B, HCN4, HEATR6,
HEBP1, HECTD3, IDH3A, IFT54, ING4, INTS8, IPO13, IPO5, IPO8, IREB2, ISCU, ITFG2, KDM5A, KIF21A, KIN, KLHL3, LMNTD1, LPCAT3, LRFN1, LRP8, LRRC42, LRRC45, LRRFIP1, LRRFIP2, LSG1,
LTBR, MAFG, MAPK9, MAPKAPK2, MBNL2, MEF2A, METTL13, MGST1, MLF2, MORF4L1, MRPL38, MRPL45, MRPL46, MRPL51, MRPL58, MRPS11, MRPS31, MRPS35, MS4A2, MSI2, MTMR12, NARF, NCAPD2, NDUFA10, NDUFA9,
NEO1, NFIA, NGLY1, NIPBL, NOAZFP, NOB1, NOP2, NPTN, NRDC, NSUN6, NUDT5, NUP85, OGG1, OR9I1, PAK1, PANK4, PARL, PASK, PATJ, PAWR, PDCD10, PEX12, PEX5, PGRMC2, PGS1,
PHB2, PHF20L1, PICALM, PIK3C3, POLG, POLR1E, POLR2H, POP4, PRMT7, PRPF18, PSMA4, PSMB3, PSMD3, PTK2, PTPRO, RAD21, RAD51AP1, RAF1, RCCD1, RFC4, RMND5B, RPL19, RPL23, RPL39L, RPL7,
RPP38, SAP30BP, SART3, SBF2, SCOC, SEC14L1, SENP2, SF3B3, SH3GLB1, SKIC8, SLC26A11, SLC39A11, SMARCA5, SMPD3, SPIDR, SRP68, SS18L2, SSPN, STBD1, STK24, STOML2, STRAP, STT3B, SUMO2, TAF15,
TAF5L, TAPBPL, TARS1, TATDN2, TBC1D9B, TBCCD1, TBCD, TGDS, THOC7, THUMPD3, TIGAR, TM4SF1, TM9SF2, TMEM33, TMTC4, TOP2B, TOPBP1, TRIM37, TSHZ1, TTC17, TUBD1, TULP3, TXNL4A, UBR5, UGT3A1,
UMPS, UNG, UPF2, USP38, USP5, USP53, USP6NL, UTP23, VCF1, VIRMA, VPS4A, VPS4B, XG, YBX3, YEATS2, YME1L1, ZC3H11A, ZCCHC7, ZNF302, ZNF346, ZNF354A, ZNF384, ZNF622, ZNF7, ZNF706

Gene set: 20101236-SuppTable7a
Study: PMID:20101236
Link: http://genesigdb.org/genesigdb/signaturedetail.jsp?signatureId=20101236-SuppTable7a
